Organism: Mus musculus
Source: miEAA, miRWalk GO mature

microRNAs (3):
- mmu-miR-181a-5p
- mmu-miR-340-5p
- mmu-miR-15a-5p

microRNA set: GO0015923 mannosidase activity
